HP_INSOMNIA
Homo sapiens, MSigDB 2026.2.Hs, Human Phenotype Ontology

Insomnia. Persistent difficulty in starting or maintaining sleep, or waking up earlier than desired, despite having adequate opportunities and conditions for sleep. [PMID:36115372]

Exact source: HP:0100785

Members (85):
ABCB11 ABCB4 ATP7B ATP8B1 BAZ1B BUD23 CALR CHD8 CLCNKB CLIP2 CPOX CRY1 DCTN1 DNAJC30 DNAJC6 EIF4H ELN FAM177A1 FARS2 FBXO11 FDXR FKBP6 GALNT2 GNS GTF2I
GTF2IRD1 GTF2IRD2 GUK1 HCRT HEXB HLA-DQB1 HLA-DRB1 HMBS HTRA2 HTT JAK2 JKAMP KAT6A KICS2 KMT5B LIMK1 LRRC7 LRRK2 MARK2 MCCC1 MEN1 METTL27 MPL NAGS NCF1
NEUROG1 NOL3 NR1H4 PARK7 PDE2A PI4K2A PINK1 PODXL PPP2R5C PRKN PRNP PRR12 RFC2 RNU5B-1 SATB1 SH2B3 SLC12A3 SLC25A13 SLC2A3 SNCA STUB1 STX1A SYNJ1 TBL2 TET2
TM2D3 TMEM270 TP53 TRA2B TUBB3 UCHL1 VPS13C VPS37D YY1 ZNF365
